# regulation of L-fucose catabolic process

Organism: Escherichia coli K-12
Source: Gene Ontology annotations
Aspect: biological process
Evidence codes: IMP mutant phenotype

Any process that modulates the frequency, rate, or extent of the chemical reactions and pathways resulting in the breakdown of L-fucose.

Genes annotated directly (1):
- fucR (DNA-binding transcriptional activator FucR): acts upstream of or within, IMP PMID:3005235

Identifier: GO:0043468
Parent terms: is a regulation of carbohydrate catabolic process; is a regulation of small molecule metabolic process
Regulates: regulates L-fucose catabolic process
